# H3K27ac_Brain Cingulate Gyrus

Organism: Homo sapiens
Source: Harmonizome dataset Roadmap Epigenomics Histone Modification Site Profiles
Set type: histone modification site profile
Association: gene-histone modification site profile associations by modification of histone near gene in cell or tissue
Measurement: histone DNA-binding by ChIP-seq

Genes (2342):
SPOCD1, ZNF69, TSLIG2, DBT, FANCD2, GRIPAP1, PLXNC1, PARM1, MIR139, ETFA, COLCA1, CD55, INPP5F, EXD3, CCDC34, STAG3L4, NR2F6, CDKL2, PIGX, LOC344967, KRTCAP3, RPL15, BMERB1, NAE1, ZNF85,
ENPP4, CDC5L, BAG1, RPF2, METTL18, ATP6V0A2, PEX7, SLC25A27, CCN3, MIR423, LINC00486, COPS2, SSR1, SYNJ2BP-COX16, CFAP69, FAM120A2P, CBFA2T2, NEMP1, KIF25, EXO1, TSG101, CARNMT1, DLG5, HCCAT5, ITGB3BP,
GUCY1A2, RSPH4A, ZNF568, BUD31, CSK, CHLSN, ZNF283, CECR3, SRRM1, NMNAT2, CDC42SE1, CFAP418, PLAUR, WDR41, CFAP263, PWP1, MED12L, RARS1, LTV1, RAD21-AS1, LY86-AS1, ITGBL1, ZNF677, PCDH8, COL27A1,
PGRMC2, DHFR, KDM2A, MIR4429, CCNT2, C2orf42, CCDC88C, SLX4, PPIH, DBF4B, GPR63, MTHFS, VCF2, GALK2, ARHGAP4, CAMK4, CLNS1A, RTN4RL2, LARP1B, SLFN11, MRPL21, MROH8, FAM222B, NOP10, RNF144B,
TAF5L, CDKAL1, FAM193A, KAT2A, SMCHD1, LOC285074, EEF1E1-BLOC1S5, PNRC2, ERAL1, SAYSD1, C1QL1, MIR4434, SERPINB8, MAPKAPK5-AS1, MPDU1, SYBU, COX15, PFN4, TMEM161B, CCDC15, SNORA61, PPIL2, HGSNAT, SZRD1, EBPL,
CCND3, ZWINT, DNM1L, TMEM68, THAP10, RBAK, OPHN1, RPS6KB1, HEXD, ZFP91-CNTF, APPL1, FAM50B, ZNF830, URGCP, ZNF45, MATK, FN1, CRELD1, U2SURP, LOC100499489, RAB3IP, HCG11, LAT2, EIF4A3, ZNF486,
PMS2P4, CASP6, KIF16B, NUDT16, FZD4, LINC00612, COMMD4, TBC1D1, POC1B-GALNT4, FAM86C1P, BIRC3, TMEM140, CD2AP, FBXO4, PEX11A, AASS, ISCA1, GLIS3, COL11A1, BRD8, ZNF559-ZNF177, SLC30A9, USP36, DESI2, ZNF420,
WNK1, DOCK11, PLPPR5, ARL6IP6, ZKSCAN7, RUVBL1, TROAP, PDIA6, MYRIP, NELFB, RBSN, ACBD5, CDK8, ARL1, EPG5, LIMK2, SEC11A, TMLHE, CLCN5, P2RY13, EXOC7, HSD17B14, SLC35F1, CFAP61, TBC1D15,
YARS2, GIN1, LACTB, LTBR, ZNF528, PNP, CISD2, ZNF624, TOR1AIP1, A2M, C4orf33, HIGD1B, TBCE, FBXO40, MTIF2, DYNC2H1, ASH1L, RALYL, PMF1-BGLAP, ZNF181, THSD7A, SMAD2, LOC100506207, HPF1, MASP1,
GRIA4, ST20, PNLDC1, DNAJC24, SFSWAP, GPR161, RPRD1B, XPO7, GCC1, ZNF737, TLK2, KCND3, SVBP, SNORD74, CWC15, ADAMTS6, GGH, MIR4741, GOLGA5, EFR3A, LOC100270746, DPY19L3, ZNF14, H4C9, LRIF1,
ANXA7, SIX4, GRAMD1C, DEPDC1B, MAMSTR, UBXN8, DCUN1D3, USP48, CCDC191, TMEM26, ACTR2, ZFX, ZNF121, TACO1, AP4M1, JAK2, PSMA2, CENPP, LOC100134868, ATF6, TNRC18, ZNF671, WDR17, TBC1D25, SIK2,
SEPT5-GP1BB, RACGAP1, CEP83, HLA-H, EDA, PPIL1, MAX, SEC24D, PPP2R5E, LINC00320, CD99L2, IFIH1, SCFD2, IFT57, MYORG, ZNF440, SH3D19, MOSPD1, CEP19, RRAS, MMAA, LYRM4, MPP3, ASAH2B, TXN,
MAPK1IP1L, ZNF25, TMBIM4, AVPR1B, ATRX, TMEM53, ELMOD3, GBE1, GADD45A, TMEM183A, RAMAC, MIR4479, SCAF4, DNAJC14, FAHD2A, TGIF2, HIKESHI, EEF1A2, ACAD10, CENPBD1P, PJA2, ACHE, EPOP, PTPN5, SYT14,
PIGN, NAB1, FKBP1B, FAM185A, SPOP, TRIM24, BET1, SPG7, PRR14L, RRP15, EIF4B, ICE1, MGMT, MAP3K4, NPM2, IMPA2, CCNYL1, VPS33A, DDIT4L, TM2D1, ZNF250, NIPSNAP2, LOC100288846, CFAP20DC, PSPC1,
SLC35E2A, CANX, ADAM22, FCF1, MIR769, EPB41L4A, ZNF767P, KCNJ5-AS1, NDUFAF6, CRYZ, FBXL12, PUM2, R3HDM4, GOLGA1, SUZ12, RBM12B, CNIH1, SUV39H1, ORMDL3, LRP5, PCYOX1L, LATS2, SMAD4, MRPL9, PSD3,
PRSS23, EPHA6, MTIF3, PRPF8, RPPH1, SLC9D1, ALS2CL, ZNF557, OAS3, ZNF254, MAP2K6, ZNF321P, MIR4281, LRCH2, GPATCH2, TTC21B, EEF2, MAST2, RAB23, MAPKBP1, GGT5, XPR1, MIR4792, NUCB2, TRAPPC11,
NAP1L2, PSMB1, NOC2L, TMEM237, TP53TG1, CPNE3, PKN2, ARHGEF28, FHOD3, ZNF592, HASPIN, ACCS, MARK1, ADAMTS7, ZNF214, MED12, TELO2, NDUFA12, TRPC4, TRIR, PDCD2, ANKRD36, USP25, CETN2, RFX3,
SNORD58C, TP53, LOC339529, PRIM2, DTNB, MIR942, DNAAF1, METTL16, CWF19L2, CAPZA1, KIF26B, NUDT9, H2AC12, ZNF471, COA1, CYP7B1, MTREX, PSMD10, UTP20, ALLC, EXOC4, JAKMIP2, DDX11, CHCHD2, KIF4A,
RGS7BP, PBK, NOA1, CCDC171, CCDC112, IDI2-AS1, ARHGEF18, PRDX5, NUP155, MAGI3, SLC35G2, TFAP4, LIG1, POC1A, SMOC1, C10orf95, CCDC7, MRPS6, MTMR6, VPS37C, EPSTI1, ZRANB2, GTF2H1, COMMD10, FBXW9,
ZNF546, ZNF622, ZNF211, BACH2, APBA2, PGM1, COX11, GOLPH3L, MCMDC2, ZNF670, GLRA4, PATL1, NPM3, WNK3, EIF1AY, RBBP8, COX10, ZDHHC1, NOL9, IPMK, YAE1, BHLHA15, GPATCH8, MAGEH1, SPIN4,
KCTD10, FBXL6, NCOR1, EIF3G, SNORA70, ZNF384, FAF2, DERA, CIRSR, FBXL20, TRAP1, PCDHAC1, CWF19L1, ZNF845, LINC00111, SAP30, LMF2, MAP3K13, TPRKB, DHRS4L1, WDR11, TSPYL2, ORC5, SLC30A6, CDIN1,
ZBED6, SOCS5, ZNF470, MIR4785, AFAP1, ZNF544, ABCB7, ZNF701, DLEU7, HDIP1, ZNF143, NUP133, BANF1, SINHCAF, ATG10, CEP152, CCDC181, RGS17, FOXRED1, LRRC49, NCBP1, ANKRD26, ALG5, MRPL14, ADAM23,
LHFPL3, ITSN1, RNASEH1, DTL, ZCCHC9, CACNB2, LOC554206, HSD17B12, IP6K3, SCRG1, SSU72, TAF1A, GSTCD, GOSR2, SNORA33, PDPN, PARP8, ERCC2, HIF1A, SLC25A29, CNTNAP2, UVSSA, NEFL, NBR2, OAZ3,
DOCK8, PPP4R1, SNORD83B, ZNF808, RGS2, CYBRD1, PAK2, PCCA, FAM24B, SLC22A6, RETREG3, AFG2A, ZNF700, POP7, MIR92B, PHF14, RNFT1, VBP1, OSM, THNSL1, SUPT16H, MAK16, LOC100270804, BUB1, SBDS,
NAA60, CCNA1, TRAF3, FOXK2, RPIA, ULK4, EIF2D, LOC100505715, CTRB1, CCSER1, SLC13A3, ZNF416, TMEM65, NR2C1, RASA1, RBMS1, MIR661, SNX14, SPCS3, ZNF184, MMS22L, SMPDL3A, CCT6B, OPRL1, ZNF615,
UBE2D3, DDX25, EIF2S3, MIS18BP1, RDH10, MIR4681, CCKBR, IGHMBP2, STXBP6, GLS2, KLHL26, SPPL2A, ATP13A2, MVB12A, MT1X, ARL3, SLC29A3, CWC25, CROT, MCM3AP, RTKN2, RASSF3, L3MBTL3, ZNF585B, PACRG,
LRCH4, UTP6, PRPF18, DISP1, FIP1L1, MTERF1, EEF1AKMT2, EPM2A, NQO1, CATSPERE, SMARCE1, PDK1, RABGAP1, CEP43, FAM234B, MLLT11, PHC1, ERCC6L2-AS1, TUBGCP5, MAP1LC3B2, LOC100287944, GPR173, ATP6V1A, NDUFS3, APEX2,
SLC4A3, MIR4687, SBDSP1, ABHD3, ST7-AS1, ZNF141, ANKRD13A, RORB, METTL25B, MICOS10-NBL1, E2F5, TRMT10B, SAE1, GFM2, SMIM8, ZNF225, TXLNGY, SNX32, FZD2, CACUL1, LGALS1, CDKN3, MRPL32, ZNRF2P2, SCYL3,
LOC100288069, CIP2A, CENPU, CD274, H2BC10, ANAPC1, EPHA5, CENPO, GINM1, RIMKLA, MTARC1, PBLD, NFATC3, FAM161A, ZNF133, NRF1, EMBP1, BCL10, PMF1, LOC100506368, CPAP, ZSCAN12, DNMT1, TMED4, THOC2,
MANEA, TSTD2, ZBED8, GMNN, MORN2, TTC8, ACVR1C, MRPL11, CIBAR1-DT, DPY30, LOC155060, PDIA5, ZFPM2, INTS7, NDC1, PGBD2, GAS2L3, FAM156A, VAMP4, CCDC13, MAP9, RSBN1, NLRX1, ZNF12, GPR12,
ERICH3, MIR3671, PDZD8, WDR35, TDP2, DEPDC1, SPAST, PGD, RHNO1, CDS1, ARL6, NPR2, ZNF280C, RARRES1, FAM86C2P, ZNF749, PAN3-AS1, ZNF584, PARVA, PALS2, UBE3B, SMYD4, RBM43, D2HGDH, ZCCHC8,
UBTD2, STYX, SEPSECS, TMEM161A, C19orf47, ZNF473, LOC100130992, LINC01550, ZNF490, MRPL19, RPRD2, ZNF331, XIAP, EMC7, LRRK2, INO80C, ANKRD50, ZNF106, NDEL1, P3H4, SENP7, THADA, ZNF571, UBR3, ZNF112,
KCNC3, GNL3L, DDX18, ZNF202, BCS1L, LAMTOR3, TOPORS, ZNF512, CBR4, TIMMDC1, TTF1, SLC4A1AP, UPRT, TRERF1, TLR5, AHI1-DT, CCDC66, POLR3F, CHGB, TEN1, ZFP3, NRDC, PBX3, ZNF43, MIR1976,
TAF9B, TBC1D32, BBS1, UPF3B, ZNF350, STAT5A, COX7A2, VDAC3, POLR2F, STX17, ATP11B, HIVEP3, TSNAX-DISC1, MON1B, TUBG1, XPA, ZNF224, SLC2A4, INO80, SNHG3, EIF2B5, RAP2C, GCC2, TOP1MT, RTN2,
CDC27, DCP2, TRIM38, DRAM1, PPP1R3G, RANBP2, RSU1, TJP2, ADCY6, RPL36AL, TMA16, EPC1, NUPR1, FAM241A, TONSL, ANKRD6, AFG3L1P, STAU2, ATP7A, ZNF468, LOC728392, WHAMMP3, USP51, GMEB2, CCND1,
MACROH2A2, ZNF83, AGTPBP1, RBM34, HAUS5, SPTLC1, MYH14, RAB27A, ANKRD49, FZD1, MZT1, GPR158, RPS6KA3, PLEKHA8P1, LMF1, S100A11, TCTN1, DCTN4, MRPL13, TCEAL7, VPS41, SNX7, ZNF816-ZNF321P, DLEU2, AARS2,
IDUA, SHQ1, MIR34C, NGDN, RUNDC3B, CENATAC, NLE1, KDM6B, SIPA1L3, CTNNBL1, PATJ, TPK1, PINX1, UQCRB, PTPRJ, YIF1B, INTS8, APLP2, MYEF2, SMURF2, NBR1, RALGAPA2, UGGT2, ZBTB8B, RPAP1,
LRRC20, PLCB4, CDC73, OGDH, DMAC1, CDK14, ATG14, TMEM38B, ORC1, PGGT1B, FSAF1, DCBLD1, UBE2K, BRIX1, GAPVD1, CEP162, SNORA55, PDZRN4, ZFAND1, BMI1, EIF3D, EZH2, GANAB, FBXO22, RMC1,
ME1, PAPLN, ZNF613, CNOT10, PDS5A, DBX2, MIR138-1, SOAT1, SLAIN2, VPS13D, MB21D2, CENPH, FAM151B, SMC1A, MIR192, PTENP1, NFIL3, GPSM1, AGPS, G2E3, CD109, RIOK1, H2BC5, PTRH1, ZNF18,
PITPNM1, SLC26A4, SPTSSB, CCDC25, HACD1, MTX2, PCNP, TEP1, HDHD2, RHEB, QTRT2, LOC644656, ERMARD, ARID3B, RELB, M6PR, ZNF418, ANO5, CRISPLD1, MFN1, FOXM1, TRPM2, ELOVL3, DDX27, BTF3L4,
NDUFAF2, ZNF491, ENTREP2, IARS1, TSPYL5, NEXN, GNG10, WFDC1, TAB3, GAS7, CLK4, FRRS1L, PIAS2, LOXL1, ADPRM, BPGM, ID2, SKA3, MCM7, TAGLN, FLVCR2, IFT70B, LRRC28, SLC39A8, FGF12,
CENPK, ZNF780B, HSPA4L, PEX2, HDAC9, MYOM1, TCF7L2, LOC100289361, PTPRM, ZNF260, ZNF300, JMJD1C, MRPL3, ZNF800, EIF3M, PIGY, ZNF487, HNRNPLL, BTN2A3P, FRG1BP, ZNF525, LTA4H, CEP70, ESS2, TRMT1L,
GPR176, ANXA4, C9orf40, C20orf203, MED6, ZNF442, MIR1470, GPR137C, HEATR5A, CFDP1, COX6A2, PGM2, PRKDC, NOXA1, FAM24B-CUZD1, SPIN3, HDGFL3, ZNF611, ATF2, SELENOK, ZNF221, SH3GL3, ZFP28, DDX19B, LRR1,
SFXN2, UHRF2, MINDY4, ENTPD7, FZD7, SDHAF4, MESP1, DDX5, FRA10AC1, ZMYND11, NOL8, RETSAT, TMEM67, ZNF860, BLMH, UBE2D4, GXYLT1, TBC1D31, PPP6R2, POLI, PDE3A, C3orf80, SMC6, HPCAL1, USP10,
ZNF266, ZNF302, NOC4L, CNTLN, CIDEB, RBMS2, RBBP7, BLVRB, HIGD2B, ZDHHC15, KPNA2, KIF15, TYW5, ZNF84, SAR1B, THG1L, ZNF333, C1GALT1C1, B3GALNT1, LSM11, HPN, TRUB1, SLC25A16, DDX51, CAAP1,
ZC3H12A, LIN9, TEN1-CDK3, MMGT1, CCT6A2P, TAPBPL, RBL2, SLC7A5, DZIP3, ZNF555, PAN3, PRCP, SNU13, SARM1, CCT2, SPHK1, DHX29, PNMA2, ANKRD36BP1, SCAF11, RANBP9, GMPPB, TRAF6, FBXW2, SOS2,
HIF1A-AS2, KIAA1143, SNRPF, STPG2, VPS45, EIF2AK3, TASOR, PDSS1, LOC646762, ZNF791, MIR4651, MCTS1, NDUFAF7, INTS12, CASP8AP2, SUPT20H, ANKRD13C, MTPN, TUBGCP2, TENT5C, RB1, PHF11, KIFAP3, TTLL12, FHIP1B,
KANK1, MALSU1, PROS1, HARS2, CMAHP, CHTF8, CAMKV, RBM33, DYNLT2, C11orf87, ZNF142, UBE2Q2P1, SLC35B4, TRAPPC9, CATSPERG, SERBP1, ZGPAT, POMGNT1, NANOS1, SNORA81, CCNT1, PURG, CARMIL3, ZNF41, MIR125B1,
PDE1B, ACOT13, RCOR3, NANP, CEP55, AMER1, MRM3, STIL, ZNF844, MED7, ZNF10, PMS1, ALG6, DTNBP1, TMTC2, TAAR6, TDRKH, NKRF, ZNF197, FAHD2B, BEX2, ZFP1, AP3B2, AXDND1, CDHR1,
CEBPZ, MIR630, POLR1G, HNRNPA3, MREG, DYNLRB2, ETV7, ICA1L, APLF, MC4R, CDKN2B, SSR4P1, NIPAL2, SOX5, RSPH3, CHSY3, ACSF2, ZNF230, LLPH, DENND1B, SH3YL1, BBS4, FUCA1, SKIC8, FAM241B,
TUG1, PIF1, CWC22, REXO4, DECR1, ZNF284, FRZB, ERGIC3, TOMM20, CPNE8, ZNF429, TMCO1, DKC1, FAM149A, PPP1R13B, WIPF2, G0S2, CKS2, RPN2, LSM5, FAM66B, CES5A, FADS3, TBC1D23, NAA38,
RIPK2, ODF4, NUF2, ZYX, DEPDC4, EXOC2, TYK2, VPS35, ZC3HC1, DNTTIP2, RPS29, DNAJC28, POLD3, PLCB1, SDAD1, NTNG1, STRIP2, SLC67A2, DENND2C, YIPF6, RTN4IP1, CADPS2, TBCEL, CUTC, EMD,
COMMD7, TMEM158, ELP1, ZCCHC7, DPY19L2P2, FAM174A, TUFT1, DHDH, RELCH, HECTD1, ZBED5, COPZ1, ZNF667, SYDE2, ARB2A, RBM15, TPX2, ACOX3, NEURL2, OTUD5, ZNF793, ZNF778, MIR3184, RTL8A, CES3,
SNRPG, MYL6, PCYT1B, NALF1, C19orf44, SHLD1, CDC23, HELZ, ABL2, OBI1, P4HA1, MEAK7, BTRC, SRP54, ZNF577, UBE2V2, COIL, ZNF804A, SMG1, TAF1, HNRNPKP3, YWHAQ, ZNF385B, TUT7, LOC400927,
UACA, DLG2, PTPDC1, LOC100506469, KIAA0319, PCGF3, RWDD4, TLCD3A, NTAQ1, ETFDH, PRPF39, NSD3, TBL3, FNBP1L, OIP5, GIMAP5, GTF2H3, NAALAD2, SLC25A21, ZNF253, EIF6, LOC286059, FAF1, PSMB5, EEF1E1,
MIR1248, MIR4775, USP13, CYP4F11, ZNF880, COQ5, ZNF548, CYP2R1, MATN2, ALDH1B1, ACAP2, ZNF26, HUNK, RNPC3, TUSC2, PYROXD2, MKS1, POLE2, DUSP2, CDC7, KHDC1, H2AC15, KCNAB3, OSBPL10, CAV2,
ANKRD31, ZFP91, DDX21, KATNBL1, HVCN1, ZNF33A, ABITRAM, MKNK1, ECH1, ZNF670-ZNF695, GAL3ST4, XTBD1, FABP7, ZNF35, CCDC149, CEP135, TNFRSF17, SALL2, DNAJB14, GEMIN6, RCC1, SRFBP1, FLI1, SLC60A2, C4orf46,
EML4, TRMT44, IQCH, MTA3, RIN3, LOC441242, UBE4B, TMEM106B, FLYWCH2, FBXO24, HMGN1, USP46, ZNF674, UBE2A, ZNF833P, HELLS, NT5C3B, C1D, RTL9, RNF111, PPP1R26, PIGB, ICAM1, SLIRP-OT1, TSLIG3B,
XRCC6, NUDT6, SAAL1, CTSZ, TBC1D19, LRP1B, CIDECP1, NUSAP1, CCDC180, GIMAP6, STOML2, MCMBP, INPP5A, DROSHA, NDUFB1, AASDHPPT, RTF1, FAM110C, FOLH1, GTPBP10, HDAC2, GNG12, XRCC2, CETN4P, MRPS7,
SLC25A46, OCIAD1, LUZP6, TPPP2, HTATSF1, DUOX1, MBIP, PRPF38A, BMPER, ZNF317, NEK4, CUL2, RFC4, SEPTIN7P2, SAMD9, SGO1, MIR194-2, DUOXA1, ACTR3C, CMC4, LDAH, TMEM59L, PRPF40A, SIRAL2, SLC52A2,
MAP3K6, MICOS10, STK11IP, LPIN1, TTK, ELL, DAB2IP, LMCD1, PDZD11, CDC25A, PHKA2, ZNF543, CHM, SND1, DHRS7B, CLCN3, VMA21, ESCO1, WDR33, CHRNA7, XPO4, ZNF391, CARD8-AS1, ZNF599, UBAP1,
WDR19, RHPN1-AS1, ERO1B, PSMD9, MYCBPAP, NOL6, KDM4D, EFCAB13, PVR, CCDC39, RFC5, RRAGB, RABEP2, MFNG, SLC43A3, ZNF248, TTC16, TMEM14C, RETREG2, POLQ, CCT4, SLC2A10, TMEM63B, SDK1, CDH9,
SOX8, DHX40, ENTPD6, SIKE1, FH, LIAT1, WDR93, STX18, GNPDA2, EMC4, HCN1, LINC00339, SCAF8, ZNF594, CERS5, ATOH7, MT1F, RAD54B, WARS2, DCDC1, GALNT11, ACVR2A, FAM201A, ZNF354C, SPMIP4,
TMSB4Y, CAPNS1, NUDT19, MGC72080, CABCOCO1, DUSP3, GPR180, OLA1, MRPL45, JAK1, ZNF155, SCYL2, PARD6G, DOK4, CTSL, METTL14, MTCP1, LRRC61, CHIC2, WAPL, SNORD45B, TTC4, SCO1, DNAJA3, VPS26A,
HOMER1, NOPCHAP1, FLJ33534, BST2, LYPLA1, PTTG1IP, HERC6, SLC44A3, DDX3X, TBC1D8B, ZNF234, TTLL1, SYNJ2BP, FRMD6-AS1, CREB5, RNF169, BBS12, ZC4H2, XRN1, CEP295, COPS7A, KMT2C, RNF216P1, WDR75, AIMP1,
NOP58, E2F3, ZSCAN21, LOC148709, RBM47, OSBPL8, GAS5, VPS13B, RYK, DNAJC1, PABIR3, UTP4, ZSCAN32, UMPS, MKRN1, ATP2B4, SLC27A4, POC1B, CLCC1, TRIM35, FIBIN, SAMD1, FITM2, GTF2F2, ZNF846,
GLMN, USPL1, BEX1, LOC399815, ZC3H15, ZNF511, BLM, ZNF551, SLC5A3, MTO1, MIR802, COX16, PIP5K1B, FBXO45, SPATA4, CLP1, RBFOX2, PLCH1, COL12A1, PTGDS, CDR2, ZNF530, OTUD4, ST6GALNAC5, FKBP3,
ZNF678, SLC36A4, CEP15, ADAMTS10, ZNF222, GFPT1, RRN3, SSR2, TFB2M, SEC24A, WDR89, ZNF75A, DDX6, CALR3, VAMP7, TMEM150C, RMND5B, ZNF140, LUZP2, TBK1, LOC729506, MRPL45P2, FAM135B, AGO4, REEP6,
ATP6V1D, ERG28, AHI1, VPS8, LY6S-AS1, ZNF616, ZNF300P1, RB1CC1, VAV3, ATAD2B, SCRN3, ING5, ZNF761, PRPF3, BRCA1, TOPBP1, KIF18B, TTLL3, CXCL3, MACROD1, CPEB3, AREL1, TDRP, AMOTL1, ZNF572,
PPFIA2, GNA14, TMEM255B, HSD3B7, BRAP, NCAPH2, DUSP1, EBP, PRPS1, ATPSCKMT, ZNF878, PBDC1, CRPPA, CCNJ, MIR1284, ATAD1, SLC71A1, PXT1, VAC14, RREB1, ZNF343, CNIH4, SENP1, PHF6, VPS53,
WWP1, HTR7, DESI1, LIMA1, RAB3C, DYRK2, RAD1, TCAIM, MX1, MTBP, RPL36A-HNRNPH2, TRPV1, POR, ZIK1, VPS33B, SKA1, IMPA1, TMEM147, HJURP, ZNF204P, TIFA, AP1S2, RCN1, TIMELESS, CNST,
PIK3R4, SPAG5-AS1, FYRD1, AAGAB, ANO6, C3orf18, SLC35D1, SEC24C, KCNH8, ATAD2, BAIAP3, NUP58, RUSC2, DCAF17, SCFD1, PGAM5, DRG2, N4BP2, SMARCC1, NUP35, GNPAT, GPR52, KCTD5, THOC7, ABRACL,
NF2, HSPB6, KRAS, PGBD4, ZNF37A, MTRFR, CASP9, ZNF707, CTDSPL2, C1orf53, C1R, TENT2, H2BC12, ZNF483, GPKOW, ERCC6L2, COQ3, CCPG1, STX8, POLA1, SUCLA2, RPP40, CHST2, CCDC83, PLEKHM3,
ZNF765, ATP6V0E1, MIR4784, QRSL1, SEPTIN7P9, LOC644554, MPHOSPH6, KMO, PSMA4, ZNF93, RASSF5, ATP9B, ZNF426, AIDA, GBGT1, LINC02393, NSUN5, LNP1, SLC25A5-AS1, ZNHIT6, HPS5, DIMT1, ALG13, CCT5, TICAM2,
INTU, ZNF30, GET1, POLR1F, NME7, RAB4B-EGLN2, TTI1, KCNK13, ITSN2, PGAP3, ZNF727, LOC440434, EBAG9, AATF, BRK1, ABCC8, PTBP3, CSNK2A1, SPSB3, ARID5B, VPS54, RBM27, EXO5, LOC100268168, ACP6,
ATG4A, ZNF875, CSTB, STX10, NBAS, TRIM14, SLC71A3P, EMC9, CASK, HSPH1, SGO2, FAM86EP, ZNF527, EML5, SAV1, DGKI, KCTD15, NBPF3, DNAJC11, CCT3, ZFP30, SPTAN1, WFDC2, SNORD82, DAND5,
ZNF717, GALNT18, LETM1, GPR19, HACE1, ZNF287, PIGW, ARMC9, COP1, UCHL3, TOMM70, STK17A, NOLC1, CHMP5, PARS2, HDHD3, BTF3, ANKRD2, CFAP92, TAF3, NRGN, FKTN, EIF3F, ARHGAP10, ARMH4,
EIF2B3, DERL2, PIGU, ZNF653, ESPL1, CECR7, RPL36A, NAP1L1, MAN1A1, CFL1P1, TSGA10, SMIM10L2A, PLIN2, ASAP1-IT1, PARP9, FAM220A, UCHL5, TIGAR, CAT, TRIP4, ABAT, RSL24D1, C5orf22, ACER2, POM121,
ERCC8, PNPLA3, PCGF1, MTFR1, ARRDC1, MRPS15, EIF2B1, ZNF841, MRPL4, SOD3, GRIK1-AS1, DPYSL2, SANBR, IRAK1BP1, MARCHF5, NUDC, SLC35F5, TBC1D5, ZNF431, CRTAC1, CHN1, CTR9, FERRY3, KIF27, MAP3K20,
EFCAB7, HENMT1, SNORD19, ATL2, MIR601, EIF1AD, RAB5IF, AP4E1, GUSB, DYRK3, GATC, ZSCAN9, DHTKD1, LOC153684, MIR4733, SRSF12, HSPBAP1, ZNF585A, TIMM44, BLOC1S2, WDR53, GNRHR2, DHX57, HGF, ZP3,
MBD5, URB2, ZNF829, IMPACT, RMND1, CAMK2N2, STXBP4, FRAS1, TBC1D13, BORA, MYCNOS, PDSS2, CFAP43, UGCG, HIVEP1, PPP3R1, TYW3, AGPAT5, C1RL, TPR, TTLL6, PLA2G12A, FAP, CDCA4, MIR591,
MARCHF7, RANBP10, MTMR9, DPY19L2, LYRM1, WASH2P, NRP1, TSNAX, NMD3, KIF20A, SLC26A2, CPSF2, TM2D2, BROX, MPP4, CEP350, GOLGA8B, HLTF, CMC1, RNF180, TASP1, RMND5A, ADORA2B, GLRX3, R3HCC1L,
OMA1, ODR4, RNF152, OPA1, RPL24, ING2, LOC100130950, PRKD1, STMP1, PWWP2B, ZNF614, POT1, LCLAT1, EEFSEC, METTL2B, BTN3A3, MYO9A, LINC00467, CBX3P2, KIFC3, SMAGP, GNG8, ATG16L1, OSGEPL1, SLC25A39,
XRN2, DNAJB5, CHRNA4, WBP11, NR4A3, PFKM, DRG1, NUBP2, PABPC5, HEATR1, SLC6A6, CHERP, NSRP1, GPCPD1, JPX, TRMT13, NAMPT, CBY1, FBXO47, GNB1, ZSCAN23, NSMCE1, PSMD11, LOC100130691, SENP5,
EEF1G, SCP2, SLC10A7, ZNF823, TTC14, MRPS30, PPARGC1A, DSCC1, ADGRB1, ENO4, PRKCI, RFK, KREMEN1, DNAJC3, GPR155, FKBP5, SLC9A3-OT1, HSF2, CENPE, ZNF226, NCR3LG1, NSDHL, NDUFAB1, MCM2, LETMD1,
PAMR1, THEM4, SPICE1, UXT, ZNF169, CFL2, GEN1, VPS50, REXO2, RNGTT, C1orf94, METTL22, RPL37, INTS14, BBS7, ZNF100, CHKA, RTP4, SHANK3, RPGR, MRPS31, ZNF436, ZSWIM2, DKFZP434A062, SF3A3,
IFTAP, DONSON, BTAF1, CDO1, ZNF573, SNORD86, TIGD7, OTUD3, ZNF81, ZFP37, PRRG1, TTLL5, RPL26L1, CMPK1, GFOD1, PCDH7, NCOA3, GALNT13, CERK, MCTP1, FGF7, ERVK13-1, KBTBD4, ZNHIT3, DHRS3,
VSIG10L, TCAF1, GPRC5C, ZNF784, NKAP, DPY19L4, GPALPP1, GOPC, LOC728613, RUNDC1, TAF2, DYNC2LI1, DDX46, SLEAR, TAS2R30, SWT1, SLC25A5, ADAT1, PDHX, BECN1, PLSCR4, ZNF579, MESTIT1, FDX2, ARSA,
PSMD12, TDG, GPR137B, LOC100499484, CIBAR1, NUP85, EYA3, GPD2, SPIRE2, UPP1, RIC3, HDAC6, SLC7A2, SVOP, ZNF669, SNX2, UTP14A, ZNF503-AS1, PUS7, MRPL54, GMPS, RSRC1, SEC61G, WDR3, ORMDL1,
ABCA7, YIPF4, MIR4499, CHUK, ING3, GABRG1, TMEM183BP, BCL9, INPP5E, ACTL6A, H2AC11, ZNF24, POGLUT3, PCMTD1, ZNF711, EIF5B, ECI1, PHACTR4, RAD51C, MRPS10, RBAK-RBAKDN, BRCC3, PIN4, OGFOD3, NSA2,
PPIG, GUCY1A1, PUS7L, DIRAS1, SNAPC3, SLC16A1, MYOF, CCNB1, PARP4, LOC100379224, NSD2, LOC220729, RBM39, TRIM44, ATXN3, INPP4B, NDUFAF1, PFDN1, PRDX4, AARS1, SUMF1, SIAH2, PTPRD, NDUFA3, WRN,
ZNF174, RPA1, PODXL2, FCRLA, BCL7A, LARS1, NDST3, NT5M, RALB, SCN9A, TRAF2, CEBPA, RGS5, GK, ZNF816, ZSWIM6, DCBLD2, MCM4, LARGE1, TFCP2, EIF5A2, TTC5, FAM3C, CFAP206, LOC645513,
DNAJC10, CNRIP1, DZANK1, GABRG2, PRKAB2, ERBB2, USP15, NUFIP1, ZFP69B, LOC339874, TRIM21, KRABD4, CLEC11A, BMP2, DLST, CMTM6, CLASP1, SUPT7L, SEPHS1, ZNF274, RAB4B, RPAP2, PPWD1, INTS15, ZNF346,
CCDC150, C12orf60, BLTP3A, RHOJ, MSH2, CTC1, DMXL1, TRMT2B, GDAP2, KLHDC4, ZNF132, RHOB, ZNF438, PDGFRL, CSTPP1, MIR933, HSDL1
